microRNA set: positive regulation of norepinephrine secretion
Species: Homo sapiens
Database: miEAA, miRPathDB GO Biological process mature

microRNAs (1):
hsa-miR-6818-5p
